# Y-linked spermatogenic failure 2

Organism: Homo sapiens
Source: Alliance of Genome Resources disease annotations
Evidence codes: IAGP association of genotype and phenotype

A spermatogenic failure that is characterized by nonobstroctive azoospermia or oligozoospermia that has material basis in interstitial deletions on the Yq11.221 chromosomal region.

Associated genes (1):
- USP9Y (ubiquitin specific peptidase 9 Y-linked): implicated, IAGP

Identifier: DOID:0070187
Synonyms: HYPOSPERMATOGENESIS, NONOBSTRUCTIVE, Y-LINKED; nonobstructive azoospermia, Y-linked; nonobstructive spermatogenic failure, Y-linked; SPGFY2; Y-linked nonobstructive oligospermia; Y-linked nonobstructive oligozoospermia
Parent terms: is a Y-linked monogenic disease; is a spermatogenic failure
